ppm1d
Homo sapiens, Harmonizome dataset GeneRIF Biological Term Annotations

protein phosphatase, Mg2+/Mn2+ dependent, 1D. The protein encoded by this gene is a member of the PP2C family of Ser/Thr protein phosphatases. PP2C family members are known to be negative regulators of cell stress response pathways. The expression of this gene is induced in a p53-dependent manner in response to various environmental stresses. While being induced by tumor suppressor protein TP53/p53, this phosphatase negatively regulates the activity of p38 MAP kinase, MAPK/p38, through which it reduces the phosphorylation of p53, and in turn suppresses p53-mediated transcription and apoptosis. This phosphatase thus mediates a feedback regulation of p38-p53 signaling that contributes to growth inhibition and the suppression of stress induced apoptosis. This gene is located in a chromosomal region known to be amplified in breast cancer. The amplification of this gene has been detected in both breast cancer cell line and primary breast tumors, which suggests a role of this gene in cancer development. [provided by RefSeq, Jul 2008] (NCBI Entrez Gene Database, 8493)

Set type: biological term
Association: gene-biological term associations from literature-supported statements describing functions of genes
Measurement: association by literature curation

Genes (3):
UNG, PPM1D, TP53
